# cytosol (part 3 of 4)

Organism: Homo sapiens
Source: Gene Ontology annotations
Aspect: cellular component
Evidence codes: EXP inferred from experiment; HDA high-throughput direct assay; IBA biological aspect of ancestor; IC inferred by curator; IDA direct assay; IEA electronic annotation; IGI genetic interaction; IMP mutant phenotype; IPI physical interaction; ISS sequence or structural similarity; NAS non-traceable author statement; TAS traceable author statement

The part of the cytoplasm that does not contain organelles but which does contain other particulate matter, such as protein complexes.

Genes annotated directly, continued:
- ARMC1: located in, IDA PMID:31644573
- CTNNAL1: located in, IDA PMID:12270917
- AKR1C1: is active in, IBA | located in, IDA; IDA PMID:8486699; TAS; IEA
- TTBK2: located in, IDA; IDA PMID:21548880; TAS; IEA
- DFFB: located in, IDA PMID:22253444; IDA PMID:9108473; TAS
- NDRG2: located in, IDA; NAS PMID:11936845
- ALPK1: located in, IDA PMID:30111836; TAS; IEA
- SAR1B: located in, IDA PMID:34290409; TAS; IEA
- STX16: located in, IDA PMID:9587053; IEA
- AP5M1: is active in, IBA | located in, IDA PMID:22022230; IEA
- DOCK4: located in, IDA PMID:20679435; TAS; IEA
- SART1: located in, TAS PMID:10929426; TAS PMID:9449708
- DPYS: is active in, IBA; IEA | located in, TAS; ISS
- AKR1D1: is active in, IBA | located in, IDA; IDA PMID:7508385; TAS
- NISCH: located in, IDA; IDA PMID:15028622; TAS; IEA
- IADEN: is active in, TAS PMID:29245011
- SEC24B: located in, IDA PMID:10075675; TAS; IEA
- CNDP1 (carnosine dipeptidase 1): is active in, IBA | located in, IDA PMID:24891507
- NMI: located in, IDA; IDA PMID:10779520; IDA PMID:10950963; TAS
- CASP7: is active in, IDA PMID:16352606 | located in, IDA PMID:17167422; TAS; IEA
- CABLES1 (Cdk5 and Abl enzyme substrate 1): is active in, IBA | located in, IDA PMID:17101133
- CAVIN2: located in, IDA; IDA PMID:2390065; IEA
- PLA2G4A: is active in, IBA | located in, IDA; NAS PMID:8381049; TAS; IEA
- KYNU: is active in, IEA | located in, IDA; IDA PMID:6468727; TAS; IEA
- CALR: located in, IDA PMID:11149926; IEA
- CCL3: located in, IDA PMID:19523456
- NBEA: is active in, IBA | located in, ISS
- NOS1AP: located in, ISS (part of fetal cardiomyocyte) PMID:24665357
- GSTA4: located in, IDA PMID:15100242; TAS
- PANK3: is active in, IBA | located in, IDA PMID:23152917
- HSF2BP: located in, HDA PMID:16780588
- FHIT: located in, IDA PMID:15313915
- TMEM88 (transmembrane protein 88): located in, IDA PMID:26359454
- CCDC88A: located in, IDA PMID:15749703; IDA PMID:27864364; IEA
- TXNDC17: is active in, IBA | located in, IDA PMID:14607844
- SULT1C4: located in, IDA PMID:28222028; TAS; IEA
- CEP290 (centrosomal protein 290): located in, IDA PMID:16682973; TAS
- G6PD: is active in, IBA | located in, IDA; IDA PMID:35122041; IDA PMID:743300; TAS; 1 more
- HAAO: is active in, IEA | located in, IDA PMID:7514594; TAS; IEA
- VPS41: located in, IDA PMID:11412045; IEA
- CASP9: is active in, IBA | located in, IDA PMID:17167422; TAS; IEA
- CYCS: located in, IDA PMID:12107093; IMP PMID:8689682; TAS
- EIF4E: located in, IDA; IDA PMID:19750007; TAS
- MVD: is active in, IBA | located in, IDA PMID:14972328; TAS; IEA
- RAB6A (RAB6A, member RAS oncogene family): located in, IDA PMID:12447383; TAS
- CRYZL1: located in, HDA PMID:16780588
- OSBPL6: is active in, IBA | located in, IDA PMID:14593528; TAS; IEA
- GBA3: is active in, IBA | located in, IDA PMID:17595169; IDA PMID:20728381; IDA PMID:26193330; TAS; 1 more
- IGF2BP1: is active in, IBA | located in, IDA; IDA PMID:19029303; TAS
- MAGOHB: located in, NAS PMID:21289489
- SNRPD2: located in, IDA; IDA PMID:18984161; TAS; IEA
- ACMSD: is active in, IBA | located in, IDA PMID:12140278
- GNAS: located in, IDA (part of platelet) PMID:12719376; ISS
- UBASH3A: located in, IDA; HDA PMID:16780588
- PSRC1: located in, IDA; IDA PMID:18411309
- NUDT9: is active in, IDA PMID:37343711
- AKR7A3: is active in, IBA | located in, IDA; TAS PMID:10383892; TAS; IEA
- MTMR2: located in, IDA PMID:12668758; TAS; ISS; IEA
- RIPK3: located in, IDA PMID:22265413; TAS; IEA
- UFSP1: is active in, IDA PMID:35926457 | located in, IEA
- SORBS1 (sorbin and SH3 domain containing 1): located in, TAS; ISS PMID:9447983
- TBC1D7: located in, IDA PMID:24529379; TAS; IEA
- PSMC6: located in, NAS PMID:12032076; TAS
- WDR91: located in, IDA PMID:26783301
- GBP4: located in, IDA PMID:21151871; TAS
- GK: located in, IDA PMID:15845384; TAS; IEA
- ASCC3: located in, IDA; IDA PMID:28757607; TAS; IEA
- PGK1: is active in, IBA; IEA | located in, IDA PMID:36849569; TAS; IEA
- NOS2: is active in, IBA | located in, IMP PMID:7504305; TAS; IEA
- SPRED1: located in, IDA PMID:18216281; TAS
- MOCS1: located in, IDA; IDA PMID:31996372; TAS; IEA
- BCL2L10: located in, IDA PMID:11278245
- SPATA18: located in, IDA PMID:22532927; IEA
- MTHFD1: is active in, IBA; IEA | located in, IDA; TAS; IEA
- GEMIN6: located in, IDA PMID:18984161; TAS
- EIF4EBP1: is active in, IBA | located in, IDA; IDA PMID:23814182; TAS
- NBR1: located in, IDA; IDA PMID:19250911
- DNM2: located in, IDA; IDA PMID:18388313; TAS
- FTSJ1: located in, IDA; IDA PMID:32558197; TAS
- IL1A: located in, IDA; IDA PMID:12746488
- SEM1: located in, NAS PMID:12032076; TAS
- HYAL2: located in, IDA PMID:19366691
- KLHDC1: is active in, IDA PMID:32200094 | located in, IDA; IEA
- MEMO1 (mediator of cell motility 1): located in, HDA PMID:16780588; TAS
- USP6NL: is active in, IDA PMID:17562788 | located in, TAS
- NEDD4: located in, IDA; TAS PMID:9405440; TAS; ISS; 1 more
- DUOXA2: located in, IDA PMID:19339556
- AKAP13: located in, IDA; IDA PMID:11546812; TAS; IEA
- RASA4: located in, IDA PMID:16009725; TAS; IEA
- BAG6: located in, IDA; IDA PMID:17403783; IDA PMID:20676083; IDA PMID:23246001; 3 more
- TRIM37: located in, IDA PMID:11279055
- HSPD1: located in, IDA PMID:17823127; IDA PMID:18086682
- SPSB4: is active in, IBA | located in, IDA PMID:21199876; TAS; IEA
- UROS: is active in, ISS; IBA; IEA | located in, NAS PMID:3805019; TAS; IEA
- KCNAB1: located in, IDA PMID:17540341
- CASP3: located in, IDA (existence overlaps erythrocyte differentiation) PMID:17167422; IDA PMID:17823127; IDA PMID:22253444; TAS
- FANCC: located in, IDA PMID:9596688; TAS
- UPP2: is active in, IBA; IEA | located in, NAS PMID:11278417; TAS
- RAPGEF2: located in, IDA; IDA (part of intestinal epithelial cell) PMID:22797597; TAS
- APLF: is active in, IEA | located in, IEA
- LYN: is active in, IDA PMID:11823534 | located in, TAS; IEA
- UBXN1: located in, IDA; IDA PMID:21135095; TAS
- DNMT3L: located in, HDA PMID:16780588
- VAT1: is active in, IDA PMID:26394711 | located in, IEA
- LRRK2: located in, IDA PMID:21850687; IDA PMID:22736029; IDA PMID:22899650; IDA PMID:24403142; 2 more
- NHLRC2: located in, IDA PMID:30239752; IEA
- HSPA1L: is active in, IBA | located in, IDA PMID:21231916
- TMSB4X: is active in, IBA | located in, IDA (part of granulocyte) PMID:1447300; IEA
- MTRR: is active in, IDA PMID:18221906; IBA | located in, IDA; IDA PMID:18221906; TAS
- PSMA5 (proteasome 20S subunit alpha 5): located in, IDA; NAS PMID:12032076; TAS
- TBC1D16: located in, IDA PMID:23019362
- MAPT: located in, IDA (part of neuron) PMID:10747907; TAS; ISS (existence overlaps cellular response to heat; existence overlaps protein dephosphorylation; part of cerebral cortex neuron; existence overlaps cellular response to hydrogen peroxide; existence overlaps protein dephosphorylation); IEA
- PTPN7: located in, IDA; IDA PMID:10940933; TAS
- CASTOR2 (cytosolic arginine sensor for mTORC1 subunit 2): is active in, IBA | located in, IDA PMID:26972053; TAS; IEA
- TBK1: is active in, IDA PMID:21813773; TAS PMID:37403426 | located in, TAS
- QKI: is active in, IDA PMID:37379838 | located in, IEA
- PRMT2: located in, IDA; IDA PMID:17587566
- IST1: located in, IDA PMID:19129480; TAS
- STXBP2: located in, IDA; IDA PMID:18588921; TAS; IEA
- HPGD (15-hydroxyprostaglandin dehydrogenase): located in, IDA; NAS PMID:15581601; TAS
- AHNAK (AHNAK nucleoprotein): located in, IDA; IEA; ISS (part of myotube) PMID:21940993
- UBR4: is active in, IDA PMID:29033132 | located in, IDA; TAS
- RHOA: is active in, IBA | located in, IDA; IDA PMID:1328215; TAS; IEA
- HNRNPD: located in, IDA PMID:11051545; TAS
- SGSM1: located in, IDA PMID:22637480
- ALDH1L1: is active in, IEA | located in, IDA; TAS; IEA
- ATOX1 (antioxidant 1 copper chaperone): is active in, IBA | located in, TAS PMID:12029094; TAS; IEA
- FDPS: is active in, IBA; IEA | located in, IDA PMID:17198737; TAS
- AKAP7: is active in, IBA | located in, IDA PMID:10613906
- MAGOH: located in, NAS PMID:21289489

Genes annotated directly: located in, IEA (245):
FOS, PDX1, UBE2O, SLC66A2, DOP1B, PSMA8, SPRN, PREPL, AKAIN1, MMP3, GOSR1, TMT1A, SET, PACSIN1, WASH3P, LEPROTL1, RAP1BL, TBC1D10A, SRSF10, InSet4-G, SYT7, HTRA1, VPS52, JMJD6, ANKRD33,
HEATR5A, NT5DC3, CPLX2, DDX17, WASH2P, VTI1A, BLOC1S2, SORL1, DUSP23, PIKFYVE, UFL1, RTRAF, WASHC1, M6PR, SNAPIN, RHOBTB3, TMEM87B, MAGEL2, LAMP1, FAT1, RCSD1, PYROXD1, CRACD, RAP2A, IL22RA2,
ASPSCR1, ANO7, PDC, VPS53, VTI1B, VPS26B, CLN5, CLN3, RASA4B, PCYT1A, RGS13, PDCD11, SPIRE2, CAVIN1, PSTPIP2, SYS1, STIL, AGBL1, WASHC2C, GLS, LAPTM5, SELENBP1, VPS51, ABCA12, YKT6,
SLC2A1, CORO7, TMT1B, KIF16B, COX4I1, GIMAP8, TBC1D23, HUS1, BCL2L2, SNX32, HSH2D, LEPROT, KRTAP4-12, TBC1D10B, TEPSIN, CILK1, POU2AF2, HPS3, RNF34, GRIA1, ALDH3B1, GK3, CCDC39, HYCC2, CDCA3,
CACTIN, CCDC91, IGF2R, TOPAZ1, AICDA, FRMPD1, GPSM1, WDTC1, STX6, CNBD2, WDR44, GGA1, FGFR1, KAT7, UBE2Q1, ITFG2, STYX, PHETA1, ATP9A, CAVIN3, GJA1, LOC100653049, RAB6D, DUSP12, PHETA2,
SHQ1, VPS54, TMEM50A, NAXE, SNX8, RBSN, STAC2, N4BP2, SLC22A7, SLC12A3, CCT6B, NIPSNAP3A, RFFL, DOP1A, ARL6IP1, GAD2, MKKS, LOC100996750, DAOA, PDCD2L, DGUOK, BET1L, TPCN2, CAVIN4, WASHC2A,
PITPNC1, CHMP1B, ACP3, PLCD1, ASF1B, COG4, RAB4B, SNX1, CPLX3, EHD3, VPS13A, AP4M1, ANKFY1, ARMCX3, GRAPL, IDH2, SNX2, MBLAC1, TBC1D5, RIOX2, GSDMC, MCF2L2, BAK1, WASH4P, SLC2A4,
CPS1, FOSB, FOXO3B, COQ8B, RHEB, PRXL2B, HEATR5B, HSFX3, FNDC3A, GVINP1, MIDN, CA6, MECP2, ZFAT, COG5, ANXA7, NXN, NTRK2, TBC1D14, SAR1A, SNX27, ATP7A, KRT87P, MYB, RPS6KA6,
MAPK8IP1, FBXO38, HERC1, KRTAP4-16, TMEM87A, PLAAT5, RAB6C, ARL8B, WASH6P, PLIN1, PGPEP1, SPATA33, SNX6, RNF126, ARL6, BCL2, MLIP, SEC23B, STX10, AGBL3, CAMK2N2, CC2D1B, TBC1D10C, RUNDC3A, RAB6B,
RUSC2, CES1, RAP2C, AP1AR, DGKI, HSFX4, AMBP, VSNL1, UNC45B, SAMSN1, TRAPPC2B, TMEM50B, MON2, NLN, NDN, FHL1, SCNN1A, TUB, TBC1D13, USP27X

Genes annotated directly: located in, TAS; IEA (362):
KRTAP5-11, GCHFR, TNK2, KRTAP23-1, BLK, KRTAP19-7, ACOT13, KRTAP10-7, KRTAP1-3, KRTAP12-1, TRIP4, SOS2, KRTAP10-1, KRT38, FRK, GSTM4, MTMR4, KRTAP4-1, LCK, PDE7A, KRT19, ASB5, KRT6B, KRT79, DIAPH2,
KRTAP22-1, RPL27, GSPT1, KLHL13, KRT72, KRT3, MYL7, CUL1, DBNL, KRTAP4-6, UFD1, MTMR9, KRTAP11-1, NPLOC4, VAV2, SKP1, KRTAP13-2, KRT33B, KRTAP4-5, PRMT3, PSMD5, ATG4B, KRT12, KRT13, KRTAP13-3,
EIF2S2, POLR3B, KBTBD6, PACSIN2, PTPN12, KRT35, CPLX1, KRTAP26-1, SRP72, CHMP4B, NPAS4, KRTAP4-7, KRT75, CTPS1, CCT6A, ITPKB, TCF25, MAP2K4, KRTAP10-12, TAT, GUCY1B2, ATP6V1B1, SIAH1, EIF2B1, PRKDC,
PDE10A, KRTAP10-2, CRKL, KIF15, KRTAP9-4, TRAF6, NET1, TEC, VAV1, PRKAG3, KRTAP4-2, PREX2, GCLC, PLEKHG4B, AJUBA, KRTAP9-8, KRTAP9-1, KRTAP19-8, CNOT10, FGR, SEC24A, ASB18, RPL6, MALT1, KRTAP13-4,
KRT6A, KRTAP10-10, CTPS2, PLEKHG4, SAT1, MYL12A, NOTCH3, KRTAP1-1, KRT81, KRTAP1-5, TAB1, BCL2L1, KIDINS220, ASB16, MYO6, KRTAP10-5, RANBP10, KRT27, KRTAP4-11, KRT80, KRT74, CIDEA, KRTAP9-7, POLR1C, PIK3R1,
KRT16, GSTO1, KRT84, KIF4A, KRT40, WWP1, RALBP1, KRTAP9-3, KRTAP19-3, SRP14, ITCH, CUL9, RELB, KRTAP2-2, ASB14, STMN1, KRTAP10-4, CA7, POMP, RUNX2, AGO1, MYL9, KRTAP25-1, CA2, CDK5,
EIF2B4, KRT8, KRTAP4-3, RRAGC, KRTAP4-8, KRT9, SEC31A, GSTM1, ATG10, KRT73, KRTAP19-6, REPS1, KRT10, SMURF2, FN3KRP, KRT17, KRTAP10-9, ZAP70, KRT33A, KRT82, MCF2L, ARHGEF4, ABL2, SCOC, TNRC6C,
HOMER1, PIK3R2, ADO, CHMP4C, JOSD2, KRT36, ASB6, SOCS6, KRT39, KRT78, EHHADH, KRTAP3-2, PLCG2, KRT14, IL27, PLEKHG1, KRT28, KRT32, ASB2, RPS28, NGEF, RAB3A, EXOC7, TAB2, KRT4,
KRTAP9-9, KRTAP12-2, KRTAP8-1, ASB3, ENGASE, JMJD7, KRT15, AACS, KRTAP10-11, ASB11, KRTAP19-1, GRAP, FARP2, CNOT4, BCR, MYL12B, ASB13, PRKCB, FGD2, KRTAP19-2, DYNLL1, CDKN1A, KIF4B, UBA7, BLOC1S3,
ASB10, AK8, EIF2B2, SEC24D, RHOB, PDCD6IP, FES, CHMP2A, ARHGEF3, RPS27, ASB9, KRTAP16-1, KRTAP15-1, PFKM, NGB, TAB3, SULT1E1, KRTAP27-1, KRT5, PIK3CB, ASB15, KRTAP24-1, EIF2S3, KRT1, KRTAP13-1,
PLEKHG2, KRTAP1-4, CHMP3, TASP1, STAT4, SOS1, IL1B, ASB8, KRTAP9-2, KRTAP2-1, NUP98, MYL11, PAAF1, ASB1, CNOT9, ARHGEF25, CHAC2, KRT76, KRTAP4-4, PPFIBP1, VPS4B, PRKAG2, RWDD1, PLEKHG3, CDC42,
ANXA2, COPG2, KRTAP19-4, SRMS, KRT34, MYL2, ARHGEF16, ARHGAP29, USO1, SUFU, CASK, KRT86, KRT2, SLA, KRT85, CNOT3, KRTAP10-6, PIP5K1B, KLHL9, MYL10, ASB4, SLA2, DENND4A, KRTAP10-3, PRKAG1,
DENND4B, ARF1, NOTCH4, BCAT1, KIF3A, KRTAP3-3, ARHGEF26, KRT71, KRTAP9-6, KALRN, KBTBD7, KRTAP29-1, KRT31, KRT6C, ODC1, KRT26, KRT77, RAN, TNKS, KRTAP10-8, PPFIBP2, KRT24, KRTAP21-2, KRTAP2-3, NMRK1,
ARFIP2, KLHL2, MYL5, VAV3, POLR3A, REPS2, SULT4A1, NPM1, KRT25, KRTAP4-9, PLCB3, PRMT1, ARHGEF40, SH2B1, CUL7, TNRC6A, NCK2, KRT37, RRAGD, PGM2L1, SULT6B1, TNRC6B, SRP9, IL18, ACTB,
KRTAP20-2, RAD21, RNF31, KRTAP20-1, COPB2, KRT83, NUP214, CA13, AGO2, KRTAP2-4, KRTAP3-1, KRTAP19-5

Genes annotated directly: is active in, IBA (186):
GALK2, TACC3, PRKX, TXNDC8, HSBP1, HSP90AB2P, WNK3, AFAP1, IRS4, MEIG1, RND2, USP17L12, Q56UQ5, SETD3, CSF2RA, RBP5, USP17L15, GOT1L1, WDR4, USP17L3, DNAJB13, USP42, NBEAL1, IFIT1B, USP26,
PPP2R2C, PYGB, USP17L10, USP47, NLRP5, USP38, ZFP36L2, RBMS3, RIC8A, CDK15, TXNDC2, USP30, HELZ, USP17L6P, USP1, PPP2R2B, PYHIN1, LGALS9B, ULK2, RUMY2, PABPC3, FABP5P3, USP36, USP50, PTPN5,
HSPA13, TPT1P8, PLEKHA8P1, NRBP2, EFL1, FKBP8, USP12, RINL, MOV10L1, HSPBAP1, UBQLNL, RND3, PPM1N, PPP2R2D, NBEAL2, USP17L11, USP17L4, GIGYF1, SELENOW, TRAPPC3L, EEF1AKMT3, RNF10, RBMS2, LRBA, PLEKHA8,
GGACT, HSBP1L1, RABIF, BTBD2, RUMY3, HSP90AB3P, TIPRL, VPS9D1, OSBP2, CASP12, USP17L24, USP17L5, USP17L20, PGK2, SELENOV, USP17L1, GRHPR, PRTFDC1, AFG2B, PGM5, AHCYL2, IGBP1, TPTE2, RUMY4, PABPC4L,
USP17L18, RDH8, HSP90AB4P, RND1, ITPRID1, TXNRD2, BICD2, USP17L13, ULK3, RAPH1, RUMY1, ACO2, USP35, USP29, LCMT1, GPRASP2, EIF2AK4, USP46, HKDC1, HELZ2, PTGES3L, UBL5, UBL7, ANKS1A, RBP7,
METTL21A, PPEF2, CASTOR3P, OSBPL11, USP17L8, STON1, HSP90AA2P, DVL1P1, EIF6, USP17L22, CEP295NL, ERI3, NSFL1C, USP17L17, UBQLN3, DEDD2, AFAP1L1, GLTPD2, RAD23A, GHR, ATXN10, CSNK2A3, USP37, TKTL2, USP28,
CEP295, STARD4, SH3GL3, MTHFD1L, USP9Y, USP40, SETD6, USP17L21, MCTS2, IGBP1C, PMP2, LGALS9C, PABPC1L2A, USP17L19, DPH3P1, TSC22D1, RHOF, DXO, EFTUD2, TP53RK, USP17L7, UAP1L1, TMSB4Y, HSPA7, TACC1,
TPTE, WNK2, LARP1B, SCP2D1, GOLPH3L, SSB, AHSA2P, GSTA5, STRIP2, PPP2R1B, PABPC1L

Genes annotated directly: located in, IDA; TAS (390):
RPL29, BIRC2, ARHGAP6, APEH, TASL, IKBKE, UBA6, ARHGEF1, RPLP1, PARP10, ECT2, RPS25, RPS6KA3, AP1G1, RANBP9, ARHGAP1, PRDM16, TAOK1, IKBKB, DCPS, CSNK1D, SPC25, RPLP0, RPL8, CHUK,
RPS5, SMAD2, RPL24, RIGI, SRP19, UCHL1, SRPK1, COPS3, DRG2, FARSB, OPTN, PCBP4, DNPH1, NCBP1, CYFIP2, AR, CBR1, RPS6, MID1, ARHGAP32, IRF7, DLGAP5, SHOC2, UCHL3, FBXO32,
ABCF1, DNAJC7, CDK5RAP2, DICER1, RNASEL, TNIP2, NUP85, FER, IRF6, UPF3B, NFKB2, RPL9, CLIP1, YWHAQ, ILF2, BRAP, IRF3, KIF11, PTK2B, UNKL, GARS1, RPL10, PDPK1, SMAD4, PIP4K2C,
HRAS, RAB13, MYH11, EIF4G2, KNTC1, SPTBN2, STRADA, HABP4, EVPL, ENAH, MSI2, RPS24, PAK5, EGLN3, TNPO1, CBL, STUB1, TTLL5, PDE4B, CYTH2, CCNB2, GPS1, PRKRA, MAP3K11, CDKN2B,
PPP1CB, ARHGEF5, WARS1, IMPDH1, IVL, AKAP10, SMC1A, ATAT1, FLNB, MARK4, DTX1, TANK, EML4, MTHFS, RPS27A, SKP2, HIF3A, CCNA2, TRIM25, TRIM26, STAT5A, FEM1B, DOK1, TNIP1, MAP3K5,
HSF1, RPL28, PARD6B, LRRFIP1, PITPNM1, SMC4, PPP1CA, APOB, KIF5B, ARHGEF18, USP4, SLBP, CCND3, DUS2, AXIN2, PIK3CD, PAK1, SMOX, RAP1GAP2, SUGT1, RNF114, DTX3L, BIRC3, RUNX3, SH3KBP1,
XRN1, HIF1AN, ACBD6, CCNF, ROCK2, EIF4G1, RPL10A, STING1, STAT6, NUDT4, ADAP1, ABRAXAS2, RNF216, EIF3G, BBS5, TIPE3, NXT1, IP6K1, ARRB2, BANF1, EPS15, FLNC, BBIP1, COMMD1, EIF3K,
FLNA, RPGRIP1L, AKT3, GCC1, CALM1, NINL, PHKG2, EIF3D, RPTOR, GSTM5, AZIN2, CHMP7, RPL3, ZW10, CNOT6L, PARVA, RPL36A, CSNK1G2, RNF7, TLN1, MSRA, NEK1, FNBP1L, PADI1, CDC34,
HGS, SMAD9, HUWE1, MAPKAPK5, EIF3E, CDK6, PIK3R5, ALOX12B, NME7, IRF9, BNIP2, SKIC3, RPS14, PER1, SHB, CARMIL1, COPS8, SPR, ENO2, SKAP2, PIK3C2A, AK9, UBE2D1, ARPC1B, CHMP1A,
MYO9B, ARMC8, HIP1R, NARS1, ATP6V1H, CEP57, UPF1, CYGB, CYB5A, EIF5A, EPB41, RIPK2, RPL17, USP14, FCHO1, AKT2, SKIC8, KLHL41, PAFAH1B2, RPL14, SPRED2, SMAD7, DCX, PIDD1, EIF3C,
HMMR, NSF, HOMER3, IL16, NFATC3, IRF2, HSPB1, RPL19, XPO5, DNMBP, SMAD1, JOSD1, PSTPIP1, RPS8, KIF2A, DDX6, STAMBP, NFKBIE, SPAST, NME2, VRK1, UBE2Z, EIF4E2, KIF14, METAP2,
ZRANB1, HOMER2, DRG1, PSMD10, STAT1, GLYCTK, EIF3B, MLKL, DCTN3, CAND1, STAT2, WWTR1, NCBP2, CFLAR, ARHGAP22, COPS7A, PTPN2, USP21, RCCD1, PXN, SH3D19, DCP1B, TGS1, RPS20, AMPH,
HPGDS, TRAPPC2L, RUFY1, LIMK1, CCT4, ILK, RPSA, PPFIA1, RPL4, SPAG9, BDH2, GMIP, PEA15, BBS9, SNX9, PCBP2, LZTFL1, BIRC7, STK24, RPS12, ARHGAP4, BIN1, ALDH1A3, EXOC1, WDR1,
SMAD5, TRIM36, STRADB, FTH1, CSNK1A1, DOCK8, TRIM56, TIAM2, FAU, KRAS, PHLPP2, FGD1, AAMP, PRKCZ, LIN28A, WDR26, PPP1R12A, PARD6A, RLBP1, UBE2C, RPL23, KSR1, BLMH, BCDIN3D, RPL27A,
RPL38, RPS6KA1, BECN1, MAP3K14, KLHL20, TOLLIP, UPF2, RPL5, GBP2, USP15, BABAM2, ARHGAP18, RPS16, RPS7, RPL7, RAB3GAP2, AANAT, PIK3CG, MOB1B, FAM131B, TRIM5, EEF1AKMT2, BUB1B, SRPK2, HECW1,
STK4, TNS4, XPO1, NCAPD2, PADI3, XPOT, USP11, NCAPH, DOCK3, PPP1CC, SHC1, SMG7, ATG16L1, CDKN2D, RCHY1

Genes annotated directly: located in, IDA (656):
SRA1, ELP3, CDK2AP1, NEDD9, FHOD1, PRR7, PHF23, NF2, KLHL7, MOB2, DISC1, CUTC, CCDC6, FMN1, COL21A1, GNA13, SAE1, CDC45, ARID3A, CCHCR1, PSKH1, PEF1, CPSF7, THAP4, TBC1D15,
NAA20, ARMH1, BPTF, STH, S100B, TESC, TNPO3, KIF18B, SERINC5, STK38L, TCL1A, SPATA24, RANBP1, CCN3, VWA3B, MIOS, STK38, TTF2, TUT7, ANKRD11, RGS5, TRPC4AP, PISD, IKZF3, DPP8,
ABTB1, ECD, LIMK2, TASOR2, OLFM4, MYPN, RGS22, SCYL3, TMEM266, SPMIP9, AGAP2, NIBAN1, LRRK1, VCPIP1, CLIC2, SPRY4, CEP85, LPP, PHLDB2, TNRC18, MYO19, COG3, VBP1, SH2D4A, CCDC88B,
DZIP1, CRYM, MBNL3, SLC7A5, ODAM, SPAG5, PKHD1, STK40, TRIM65, SLC2A10, PAWR, STOML2, TCHP, PALLD, ORAI2, CNEP1R1, DNAAF2, FSD1, YBX3, CRLF3, TP53BP2, LAX1, CAPRIN2, ERAL1, ZC3H7A,
PRMT2IP, NANOS1, SS18L1, HARBI1, THUMPD3, MAGED2, CACYBP, WDR45B, SERPINB4, NCCRP1, TFDP3, CDCA7L, LURAP1, CPEB1, MCC, VASH2, RDH14, GPSM2, CRY2, RNF32, SEMA5B, GFER, WBP11, PICK1, SLC9B1,
SH3GLB1, AKAP12, NOCT, DHX30, MTFR1, RABEP1, OSGEP, KANK2, DNTT, NKTR, DMAP1, GNAI3, NAA40, PRUNE1, NUDCD1, PSAPL1, RUFY3, PARP14, PIGN, ERG, ARMCX6, MESD, STAU1, PLAA, ACOXL,
GTF2E2, HIVEP1, C4orf46, RTCB, SRSF1, GSDMB, MVP, TRIP6, ARL14EP, NAA25, ZNF185, STAP1, SOX30, DYRK2, PRM1, PARP4, RDM1, CDK5RAP3, CALCOCO2, CDAN1, MAP7, SAP18, PDZRN3, IQSEC1, PIM3,
RPS6KB2, DCAF4L1, SERGEF, NACC1, LLGL2, UNK, DNAJC9, COTL1, DYNC2LI1, HSPB8, SNAI2, ZNF540, MEAK7, NUFIP2, TTBK1, URGCP, DNAAF4, SPIRE1, TMC3, LGALS3, NCAM1, IL10RA, CAMSAP1, RNF14, RALGAPA2,
SPINT1, MEX3A, ZUP1, RELT, ARMC7, PLEKHA1, SERBP1, RABEP2, PJA2, PPP2R3C, SERPINB10, LSMEM1, HOOK2, TBCB, S100A14, HDAC4, DNAAF5, ERBB2, SPRR4, CC2D1A, SPART, PBOV1, ARL4A, HELB, PFDN2,
GNAI1, PPP1R13B, SDE2, TPPP, HSCB, COMMD4, IQSEC3, ASAP2, IVNS1ABP, PER3, MARK2, CHD9, MAP4K5, SIGLEC10, HERC2, KCMF1, ZBTB8B, RMDN2, SAMD9, HSPB6, GPER1, PTPA, RFWD3, STK36, DPF2,
ATXN2L, SMAP2, PPIL4, TTC1, SCEL, TRAF4, CRYAA, ANKRD45, ADRA1A, CCDC134, MBNL1, NTN1, CDCA7, PXK, INTS11, LZTS2, PPARGC1A, RITA1, PTPN23, MIGA2, DCAF7, NLRP10, LRRC1, CDKN3, HIPK1,
TXNDC11, PFDN5, RNF111, VASH1, SBDS, PLIN4, DHX58, RPN1, NME8, UNC5CL, CBLB, PDCD6, ANKRD34B, TM7SF3, PTHLH, ZBTB33, CSRP3, PDLIM3, POU5F1B, CSNK1G1, LMLN, LACTB2, NTMT1, TSG101, BAP1,
FOXP4, CDK16, KIN, ERMAP, METTL13, SIX5, CARD14, GMEB2, MAGEA11, RAD51C, SORT1, TWF1, NCS1, STAB2, KCNS3, PDLIM4, RIPOR2, VWCE, WBP2, LSAMP, RNF169, TRIM45, TRIM16, STOX1, SNCG,
CABYR, WDR11, NXT2, DDX25, MAGEA1, BEX4, PYM1, XPO4, UBAC1, CDC37L1, LGALS1, HDAC7, FAM120A, SNAP29, KMT2E, INTS5, CPPED1, UNC45A, C2CD5, NMBR, HTATIP2, TIAL1, STXBP5, MIPOL1, SHFL,
OVCA2, SNX5, RPAP3, AXDND1, TRIM47, RASSF3, ZNF263, MPG, ZNF322, POU1F1, ZMIZ1, HDAC5, TBL2, CLIC1, GCA, FOXP3, TXNDC9, USP2, MICALL1, DTX2, PTPRH, POLB, EHBP1, SLC34A2, METTL3,
LIMA1, CCDC50, ABCB4, BFSP1, S100A1, MYO1F, G2E3, KATNAL1, AIRIM, OSTF1, CBX7, NAA35, TES, OTUD4, ECSIT, APOBEC3H, LRRC25, LIN28B, SSTR2, PLPBP, TNIK, PA2G4, HERC3, CRTC3, MAGEC2,
ANKRD34A, TMEM134, PDSS2, PDZD2, NEUROD4, LNX1, APC2, XPO6, KMT2C, GPN1, SH3GLB2, DGLUCY, PPP4C, OGFOD1, LPIN3, HINT1, ARL4C, RAB23, SPMIP6, NEURL1B, SH2D3C, PPP4R3A, BACH2, RUVBL2, GLE1,
SERPINB13, PCDHGB2, SLC8A3, CIAO2A, GPBP1, CFAP410, MLC1, PLS3, IPO5, AKTIP, SAMD4A, NCOA3, DLEC1, ATXN1, FKBP3, SENP2, COMMD8, EPS8L1, FCRLB, EI24, PDCL3, SAMD4B, CHP2, OLA1, SYAP1,
HYLS1, RC3H1, ANP32A, CD2BP2, ZCCHC7, IGHMBP2, IL36G, ACKR2, AHNAK2, MXD4, NAA10, DDX55, NECAB1, ANKLE1, ANKIB1, DAPK3, PLCD4, SCYL1, CAPS, NABP1, PLEKHA7, TLN2, MKNK2, DCAF8, HAP1,
MASP1, CALCOCO1, KATNB1, TDRD3, UNC13D, ZNF746, KLHDC8B, ISOC2, FTO, CDK7, PACSIN3, POU2AF3, ZC3HAV1L, CCDC124, GNA12, EYA2, DDX60, CALML6, FXR2, INO80, CDK11A, SYNGR1, BAALC, RBM14, SLAIN2,
CEP55, NAA16, NAA30, TRIM29, CDC42BPG, AKAP11, JPT1, FAM47E, FAM114A1, GIPC2, ZC3H4, RARA, PTMA, THSD1, RAET1E, EFNB2, FNIP2, ASMTL, KAT2B, RNH1, DOCK10, COMMD5, SERTAD2, LIMD2, MTA1,
WT1, CRTC1, SNX10, RUSC1, LSM14A, C1orf198, PIP5KL1, DNAJC21, NANOS3, POGZ, SPACA9, GRK4, DGKE, SASH1, EPS8L2, SDCBP2, NFAT5, ANP32B, NAF1, CNN3, LPXN, GNAI2, RANGRF, C1orf116, PPP1R13L,
KDR, RECQL5, TRIM41, MYO5C, PAPOLG, RNF187, DDX3Y, MMAA, RRP8, HCFC2, SEC31B, RIPOR1, CUEDC2, ABCF2, HCLS1, ELP2, DDN, ZNF395, EDF1, MLX, THOC7, PARG, DCUN1D3, C17orf75, ATF5,
UBR5, S100A11, HNF4G, TIA1, BSPRY, ZNF385A, BPIFB4, TREML1, DOCK5, PXDNL, USP45, PRKRIP1, NAA15, HSPB9, OPN3, ATXN7, WHAMM, SLC46A1, FLT4, CNKSR3, TERT, RAB29, PROX1, TWSG1, RCOR3,
NLRP11, WDR6, STAU2, ARB2A, TUT4, SCHIP1, DND1, MACIR, STK16, NIT2, FAM110B, IBTK, RBM18, TENT4B, GPATCH3, RAD51, EFCAB13, MPP4, RXRB, HMBOX1, ANKRD37, TIGD7, LECT2, NKIRAS1, NAA11,
RNASEH2A, KANSL2, TTLL12, SAPCD2, TOX3, MCTP2, S100A3, HIPK3, ANXA1, LIF, CIP2A, CIAO2B, ATP23, LYLDT1, DAZAP1, GLT1D1, MICAL3, IL1RN, RUVBL1, ANXA11, MIF, ARID4B, DYNC2I2, RP9, LRP1,
RASSF2, MINDY4, XPNPEP3, ZNF175, WRAP53, RO60

Genes annotated directly: located in, TAS (1518):
AADAT, AAK1, ABCD1, ABCD2, ABCD3, ABR, ACAA1, ACACB, ACBD5, ACIN1, ACOT2, ACOT4, ACOT8, ACOX1, ACOX2, ACOX3, ACP5, ACSBG1, ACTA1, ACTA2, ACTC1, ACTG1, ACTG2, ACTN1, ACTN2,
ACTN3, ACTR10, ACTR1A, ACTR1B, ACTR2, ACTR3, ADAR, ADD1, ADD2, ADD3, ADI1, ADPRM, ADSS1, ADSS2, AFDN, AGFG1, AGK, AGO3, AGO4, AGPS, AGXT, AHCTF1, AHI1, AKAP1, AKAP9,
ALDH1A2, ALDH3A2, ALDH8A1, ALOXE3, ALS2CL, ALYREF, AMACR, AMDHD1, AMDHD2, AMER1, AMOT, AMOTL1, AMOTL2, AMPD1, AMPD2, AMPD3, ANAPC1, ANAPC10, ANAPC11, ANAPC15, ANAPC2, ANAPC4, ANAPC5, ANAPC7, ANG,
ANK1, ANK2, ANK3, ANKRD27, ANKZF1, ANLN, ANXA5, AP1B1, AP1M1, AP1M2, AP1S1, AP1S2, AP1S3, AP2A1, AP2A2, AP2B1, AP2S1, APBA1, APC, APIP, APOA1, APOA2, APOA4, APOBEC3G, APP,
ARAP1, ARC, ARCN1, ARFGAP1, ARFGAP2, ARFRP1, ARHGAP11A, ARHGAP11B, ARHGAP15, ARHGAP19, ARHGAP20, ARHGAP21, ARHGAP23, ARHGAP27, ARHGAP28, ARHGAP30, ARHGAP31, ARHGAP33, ARHGAP39, ARHGAP40, ARHGAP44, ARHGAP8, ARHGAP9, ARHGEF11, ARHGEF12,
ARHGEF15, ARHGEF17, ARHGEF19, ARHGEF2, ARHGEF28, ARHGEF6, ARHGEF7, ARIH1, ARL1, ARL13B, ARL2, ARL2BP, ARPC1A, ARPC2, ARPC3, ARPC4, ARPC5, ASAP1, ASB12, ASB17, ASB7, ASCC2, ASMT, ASPG, ASRGL1,
ATAD1, ATF4, ATF6, ATF6B, ATG101, ATG12, ATG14, ATG5, ATG7, ATM, ATP6V1C1, ATP6V1C2, ATP6V1D, ATP6V1E2, ATP6V1F, ATP6V1G2, ATXN3L, AURKA, AURKB, AVEN, AVP, AXIN1, B9D1, B9D2, BABAM1,
BAG2, BAIAP2L2, BBC3, BBS1, BBS2, BBS4, BBS7, BCAP31, BCAR1, BCL11A, BCL2A1, BIRC6, BLOC1S4, BMF, BMX, BORA, BPNT1, BRCA2, BRCC3, BRK1, BRPF3, BTG2, BTRC, BUB1, BUB3,
BYSL, C2CD3, CA1, CAB39, CAB39L, CACNB3, CACNB4, CALD1, CALM2, CALM3, CAMK1, CAMK2A, CAMK2B, CAMK2D, CAMK2G, CAMKK1, CAMKMT, CAPNS2, CAPZA1, CAPZA2, CAPZA3, CAPZB, CARD11, CARD8, CARD9,
CARNS1, CASC3, CASP10, CASP2, CAT, CBLL1, CBY1, CC2D2A, CCDC22, CCDC8, CCND1, CCNE1, CCNE2, CCP110, CCT3, CCT5, CCT7, CCZ1, CD151, CD163, CD274, CD28, CDC16, CDC20, CDC23,
CDC25A, CDC25B, CDC25C, CDC26, CDC27, CDC42BPA, CDC42BPB, CDC42EP1, CDC42EP2, CDC42EP3, CDC42EP4, CDC42EP5, CDC6, CDCA5, CDCA8, CDK2, CDK5R1, CDKN2A, CDKN2C, CELA2A, CENPA, CENPC, CENPE, CENPF, CENPH,
CENPI, CENPK, CENPL, CENPM, CENPN, CENPO, CENPP, CENPQ, CENPS, CENPT, CENPU, CENPX, CEP131, CEP135, CEP152, CEP162, CEP164, CEP192, CEP250, CEP41, CEP43, CEP63, CEP70, CEP72, CEP76,
CEP78, CEP83, CEP97, CES3, CETN1, CETN2, CFL1, CH25H, CHAT, CHEK1, CHKB, CHMP4A, CHMP6, CHN1, CHN2, CISH, CKAP5, CKM, CLASP1, CLASP2, CLINT1, CLIP3, CLTA, CLTB, CLTC,
CLTCL1, CMPK1, CNOT1, CNOT11, CNOT12, CNOT2, CNOT6, CNOT7, CNOT8, CNTRL, COP1, COPA, COPE, COPG1, COPS2, COPS4, COPS6, COPS7B, COPZ1, COPZ2, CORO1A, CPAP, CRADD, CRAT, CRBN,
CRCP, CREB3L3, CREBBP, CRLF1, CROT, CSNK1E, CSNK2B, CTNNA1, CTNNA2, CTTN, CUBN, CUL2, CUL3, CUL5, CUX1, CYFIP1, CYS1, CYTH4, DAAM1, DAB1, DAB2, DAB2IP, DACT1, DAG1, DAPP1,
DCC, DCK, DCP1A, DCP2, DCTD, DCTN1, DCTN2, DCTN4, DCTN5, DCTN6, DCUN1D1, DDAH1, DDC, DDHD1, DDX5, DECR2, DEF6, DENND2A, DENND3, DENND5A, DENND5B, DENND6A, DENND6B, DERA, DES,
DHFR, DHFR2, DHRS4, DIAPH1, DIAPH3, DLG1, DLG2, DLG3, DLG4, DMD, DNAJC6, DOCK1, DOCK11, DOCK2, DOCK9, DOHH, DOK2, DOK4, DOK5, DOK6, DPH6, DSG1, DSG3, DSN1, DST,
DTNBP1, DTX4, DTYMK, DUSP16, DYNC1H1, DYNC1I1, DYNC1I2, DYNC1LI1, DYNC1LI2, DYNLL2, DYNLT1, ECH1, ECI2, EDARADD, EDC3, EDC4, EEF1AKMT1, EEF1G, EEF2K, EEF2KMT, EIF1AX, EIF2AK3, EIF3F, EIF3H, EIF3I,
EIF3J, EIF3L, EIF3M, EIF4A1, EIF4A2, EIF4A3, EIF4B, EIF4E3, EIF4G3, EIF4H, EIF5, EIF5A2, EIF5B, ELAC2, ELANE, ELMO1, ELOB, ELOC, EMD, ENDOD1, ENOPH1, EPAS1, EPB41L1, EPB41L2, EPB41L3,
EPB41L5, EPHB1, EPHB2, EPHB3, EPHB4, EPHB6, EPN1, EPN2, EPS15L1, ERBB4, ERCC6L, ERF, ESPL1, ESR1, ETNK1, ETNK2, ETV6, EVL, EXOC2, EXOC3, EXOC4, EXOC5, EXOC6, EXOC8, FAAP100,
FAAP20, FAAP24, FAH, FAM13A, FAM13B, FANCA, FANCB, FANCE, FANCF, FANCG, FANCL, FANCM, FARSA, FBF1, FBLIM1, FBXL12, FBXL13, FBXL14, FBXL15, FBXL16, FBXL18, FBXL19, FBXL20, FBXL22, FBXL4,
FBXL5, FBXL7, FBXL8, FBXO10, FBXO11, FBXO15, FBXO17, FBXO21, FBXO22, FBXO27, FBXO30, FBXO31, FBXO4, FBXO40, FBXO41, FBXO44, FBXO5, FBXO6, FBXO9, FBXW10, FBXW12, FBXW2, FBXW4, FBXW5, FBXW7,
FBXW9, FCHO2, FCSK, FEM1A, FEM1C, FGD3, FGD4, FGD5, FGFR1OP2, FILIP1, FIP1L1, FIRRM, FIS1, FKBP5, FKBPL, FLG, FLT3LG, FNBP1, FNTA, FNTB, FPGT, FRAT1, FRAT2, FRS2, FTL,
FYB1, FZR1, GAB1, GAB2, GABARAP, GABARAPL1, GADL1, GAK, GALM, GALT, GAMT, GAN, GARRE1, GAS2, GBF1, GBP5, GBP6, GC, GCC2, GCKR, GDAP1, GFAP, GFPT1, GFPT2, GID4,
GLI2, GMPPA, GMPR, GMPR2, GNAT1, GNB1, GNB2, GNB3, GNB4, GNPAT, GNPDA1, GNPDA2, GNPNAT1, GOLGA1, GOLGA4, GOLGB1, GRB10, GRB14, GRIP1, GRIP2, GRK3, GSTK1, GSTO2, GTSE1, GUCY1A1,
GUCY1B1, GYG1, GYG2, GZMB, HACL1, HAL, HAO1, HAO2, HAUS2, HAUS3, HAUS4, HAUS5, HAUS6, HAUS7, HAUS8, HBA1, HBB, HBD, HBE1, HBG1, HBG2, HBS1L, HDC, HECTD2, HEMK2,
HGD, HGFAC, HILPDA, HIP1, HMGA1, HMGCL, HNRNPA1, HNRNPDL, HNRNPH1, HPD, HPS1, HPS4, HSD17B11, HSD17B13, HSD17B4, IDI2, IDO2, IER3, IFI44, IFI44L, IFIH1, IFT88, IL12B, IL2RB, IL2RG,
IL32, ILF3, IMPA1, IMPA2, INCENP, INPP1, INPP4A, INPP4B, INPP5E, INPP5J, IP6K3, IPPK, IQCB1, IQGAP1, IQGAP2, IQGAP3, IRF1, IRF4, IRF5, IRF8, ISG15, ISYNA1, ITGB3BP, ITPK1, ITPKA,
ITPKC, ITSN2, JMJD4, KBTBD13, KBTBD8, KCTD13, KCTD6, KCTD7, KHDRBS1, KHK, KHSRP, KIF17, KIF18A, KIF22, KIF23, KIF24, KIF26A, KIF2B, KIF2C, KIF3B, KIF3C, KIF5A, KIFAP3, KLHDC10, KLHDC3,
KLHL11, KLHL12, KLHL21, KLHL25, KLHL42, KLHL5, KLK5, KMT2A, KNL1, KRT23, KRTAP12-3, KRTAP12-4, KRTAP17-1, KRTAP21-1, KRTAP21-3, KRTAP5-1, KRTAP5-10, KRTAP5-2, KRTAP5-3, KRTAP5-4, KRTAP5-5, KRTAP5-6, KRTAP5-7, KRTAP5-8, KRTAP5-9,
KRTAP6-2, KRTAP6-3, LATS1, LCE1A, LCE3D, LIMD1, LIMS1, LIMS2, LMNA, LMO7, LMOD1, LNPEP, LONP2, LONRF1, LORICRIN, LRR1, LRRC14, LRRC41, LRRC7, LSM1, LSM2, LSM3, LSM5, LSM6, LSM7,
MAD1L1, MAEA, MAGED1, MAN2C1, MANF, MAP1LC3B, MAP1LC3C, MAP2K3, MAP2K7, MAPK10, MAPK12, MAPK13, MAPK4, MAPK6, MAPK8, MAPKAPK2, MAPKAPK3, MAPRE1, MARK3, MAT2B, MB, MBP, MCCC1, MCCC2, MECOM,
MIB1, MIB2, MINK1, MIOX, MIS12, MITF, MKNK1, MKRN1, MKS1, MLPH, MLST8, MLXIPL, MLYCD, MOB1A, MOCOS, MON1A, MPV17, MRE11, MRI1, MRTFA, MSN, MSRB1, MSRB2, MSRB3, MT1A,
MT2A, MT3, MTM1, MTMR1, MTMR10, MTMR12, MTMR14, MTMR6, MTMR8, MX2, MYBPC1, MYBPC2, MYBPC3, MYH14, MYH2, MYH3, MYH6, MYH8, MYL1, MYL3, MYL4, MYL6, MYL6B, MYLIP, MYLK,
MYO1C, MYO9A, MYRIP, MZT1, MZT2A, MZT2B, NAE1, NAGK, NANP, NAPA, NAT1, NAT2, NBAS, NBN, NCAPG, NCKAP1, NCKIPSD, NDC80, NDE1, NDEL1, NEB, NECAP1, NEDD1, NEDD4L, NEDD8,
NEFL, NEIL1, NEK9, NEURL2, NF1, NFATC1, NFKBIB, NGF, NGFR, NHLRC1, NKD2, NLK, NLRP12, NLRP4, NLRX1, NME3, NMRAL1, NOB1, NOSIP, NOTCH1, NOXA1, NPHP1, NPHP3, NPHP4, NPL,
NR1H2, NR3C2, NRAS, NRGN, NSL1, NSMAF, NSUN6, NT5C3B, NUB1, NUDC, NUDT18, NUDT19, NUDT3, NUDT5, NUDT7, NUF2, NUP107, NUP133, NUP155, NUP160, NUP188, NUP205, NUP35, NUP37, NUP42,
NUP43, NUP88, NUP93, NXF1, NXF2, OAZ1, OAZ2, OAZ3, OBSL1, OCRL, ODF2, OFD1, OGG1, ORC1, ORC6, OTC, OTUB1, OTUD3, OTUD5, OTUD7A, OTUD7B, OTULIN, OVGP1, PACS1, PADI2,
PADI4, PAFAH1B3, PAH, PAK3, PAK4, PAK6, PAN2, PAN3, PAOX, PARD3, PARD6G, PARN, PARP16, PARVB, PATL1, PC, PCCA, PCCB, PCM1, PCNT, PDCL, PDE12, PDE1A, PDE1C, PDE3B

Identifier: GO:0005829
Parent terms: is a cellular anatomical structure; part of cytoplasm
Child terms with annotated genes: phosphopyruvate hydratase complex (4); chaperonin-containing T-complex (11); hemoglobin complex (11); 6-phosphofructokinase complex (3); ribonucleoside-diphosphate reductase complex (3); guanylate cyclase complex, soluble (3); IkappaB kinase complex (8); cytosolic ribosome (122); cytosolic proteasome complex (5); TSC1-TSC2 complex (3); cytosolic aryl hydrocarbon receptor complex (1); apoptosome (3); 6-phosphofructo-2-kinase/fructose-2,6-biphosphatase complex (3); canonical inflammasome complex (17); ER membrane insertion complex (14); Las1 complex (1); ripoptosome (6); presynaptic cytosol (26); postsynaptic cytosol (27); mCRD-mediated mRNA stability complex (5); non-canonical inflammasome complex (1); sulfurtransferase complex (7); GLI-SUFU complex (3)
